Vitamin C (ascorbate) metabolism
Homo sapiens, miEAA, miRPathDB Reactome mature

microRNAs (3):
hsa-miR-1179 hsa-miR-562 hsa-miR-6847-3p
